regulation of engulfment of apoptotic cell
Caenorhabditis elegans, Gene Ontology annotations

Any process that modulates the frequency, rate or extent of engulfment of apoptotic cell.

Identifier: GO:1901074
Synonyms: regulation of engulfment of apoptotic cell corpse; regulation of engulfment of cell corpse
Parent terms: is a regulation of phagocytosis, engulfment
Regulates: regulates engulfment of apoptotic cell
Child terms with annotated genes: negative regulation of engulfment of apoptotic cell (4); positive regulation of engulfment of apoptotic cell (14)
Aspect: biological process
Evidence codes: IMP mutant phenotype

Genes annotated directly (3):
- ndk-1 (Nucleoside diphosphate kinase): involved in, IMP PMID:24658123
- uig-1 (PH domain-containing protein;Protein vav): involved in, IMP PMID:24632947
- unc-112 (Protein unc-112): involved in, IMP PMID:24632947

Further genes annotated to more specific terms (18):
abi-1 abl-1 ced-1 ced-10 ced-12 ced-2 ced-6 ced-7 gsk-3 jph-1 mom-5 mtm-1 mtm-3 nrf-5 pat-2 pdr-1 stim-1 vps-34
